Organism: Mus musculus
Source: ChIP-Atlas target genes
Method: ChIP-seq peaks within 1 kb of the transcription start site, averaged over public experiments; at most 1,000 genes are listed

Genes ranked by mean peak score (519):
Lage3 Abca12 Plekhg1 Map2k6 Cflar Zfp382 Unc45b Ggnbp2 Plag1 Nfia Mtres1 Fxn Hoxa4 Slc25a24 Awat2 Atf1 Ube2f Exo5 Lims1 A930007A09Rik Bbs2 Hltf Rttn Cmtm6 Tcn2
Kcnj6 Crebzf Tmem42 Layn Hhip Srbd1 Plxnd1 Hsd17b10 Zfp65 Zmynd8 Slc39a1 Sfmbt2 Eif1ax Rab3ip Chil5 Jade3 Zmym5 Pde6d Cops7b Tob1 Gip Lrp1 Zfp563 Nkpd1 Erf
Cryzl2 Psmd14 Top2b Zfp516 Galnt7 Atp8a2 Cpt2 Ascl4 Tlr3 Lca5 Zbtb35 Itih5 Cdc42se1 Tmem266 Fam167a Zeb2 Ern2 Apbb1 Sorcs3 Snap47 Jmjd4 Npr1 Ldhc Gpn3 Ffar4
Fam216a Cacnb2 Slc25a12 Igfbp2 Smim40 Anks1b Rflnb Hoxc13 Shisal1 Slc2a9 Uba5 Tmcc3 Acad11 Grid2ip Hmx2 Gpx6 Gpr68 Commd8 Epb41 Slc12a5 Sema4d Gprc5c Washc5 Nsmce2 Commd1
Suclg2 1700016H13Rik Hs3st6 Ninj2 Crlf2 Ppp2cb Esrrg Cpn1 Hrh2 Foxn2 Fads2 Astn1 Ttc33 Gab3 Ciita Trim8 Myl6 Prrg1 Pisd Ncald Reep5 Plaur Gm9805 Dnm3 Aldoa
Slc7a14 Igsf21 Usf2 Ror1 Rbm25 Zfp579 Nhsl3 Slc4a7 Mki67 Wwc2 Vgll2 Twf1 Hfe Esrp1 Ctsf Adipor2 Txndc8 Jarid2 Tomm34 Xiap Eml5 Ifi27l2a Garin5b Smurf1 Nfat5
Ppt2 Maz Lamp1 Eef1a1 Tubb4b Sh2d6 Letmd1 Zfp944 Zfp758 Zfand3 Inip Dusp16 Depdc5 Phactr4 Extl3 Slfn10 Mpp3 Mllt3 Mis18a Hpca Whrn Gmeb1 Fgf13 Plekhg6 Mmadhc
Mapk10 Ada Abhd12b Plac8 Fgfrl1 Tcf4 Milr1 Klf17 Stat3 Calb2 Pde4dip Nkiras1 Gls2 Mcm6 Irx2 Gins1 Cfap221 Ngfr Meis2 Cebpe Stac3 H2-Q8 H2-Q6 Gm7972 Megf10
Lpin1 Fads2b Snapc4 Optc Ocrl Kmt2d Sfi1 Mideas Socs6 Snx19 Dnah17 Safb2 Safb Capzb Dnal1 Ugt8a Tmem278 Neurl3 Bptf Rnasek Tle6 Atp2b2 Percc1 G0s2 Itih3
Nab2 Cep164 Tgfbr3 Gal3st1 Tshz3 Tbx4 Scara3 Jade1 Cap2 Trmt2b Msl2 Wbp2 Zic1 Iglon5 Pwwp4a Ino80 Thoc2l Icosl Gm2237 Ctnnd1 Btbd18 Atrx Mcc Entpd7 Akap7
Tnfaip8l3 Tnfrsf13c Foxn4 Bcl6 BC028528 Aph1a Israa Gm33933 Exoc6 Cdc42ep5 Tpst2 Tbl1xr1 Slc38a5 Lix1l Egfl6 Dynlt5 Npm3 Ilrun Chd3 Apln Smad1 Cacng2 Syde1 Mettl4 Ankrd13d
Slc24a5 Nt5e Gabre Tmem109 Rpsa Bnip3l Serpinb6a Rai1 Rab25 Irx6 Slc25a23 Septin4 Rps29 Pias2 Nfatc2ip Grk3 Arl6ip4 Dnttip2 Kcne1 Eddm3b Drp2 Polr2a Parvb Wdr33 Dgka
Dct Ntrk3 Mn1 Ttll4 Pcbp4 Gm3752 Gm2956 Rigi Cadm2 Ppp5c Nr3c1 Wsb2 Chst1 AF067063 Ubald2 Bhlhe40 Cdk8 Axl Tmem252 Ralgps1 Tmt1a Acin1 St8sia2 Fam90a1b Apoo
Usf3 Nlrp4f D630003M21Rik Gprin2 Dbndd1 Bmpr2 BC048507 Atp5if1 Tmem150a Cimap3 Nat3 Akt2 Sstr2 Sgk3 Ncoa6 Mtmr11 Klhl6 Izumo2 Pla2g7 Pcnx1 Mgat4d Dpp10 Ms4a4d Prdm16 Brinp2
Gpbp1 Twist2 Sohlh1 Rnf32 Ddit4l Sh3rf2 Plxna1 Obox6 Mcoln2 Ifit1bl2 Ifit1 Ctag2l1 Cfap47 AI987944 Suclg1 Ly6m Slc4a9 Orc4 Mbd5 Adgrg5 Vmn1r226 Socs5 B3gnt3 Zeb1 Onecut2
Shoc2 Rarb Bbip1 Ppp4r4 Pfkfb2 Vta1 Ttll1 Zfp358 Map3k2 Spry2 Rxra Btbd9 Asb7 Ube2r2 Sec61b Oat Alg2 Celf3 Slc31a2 Vmn2r4 Spata45 Gstt2 Gjb1 Lox Lims2
Kcnj4 Ggh Msi2 Cibar2 Sema4c Midn Lasp1 Fancc Grb14 Acot1 Dmtn Aven Arid1a Smoc1 Drgx Rnf111 Nol4l Kctd15 Elovl3 Chd1 Cbarp Angel2 Pknox1 Trpd52l3 Trim42
Tmem51 Spty2d1 Slc25a20 Scnn1b Ppp1r3d Nkx1-2 Lmx1b Fam217b Eif2ak2 Adissp Tmem150c Ccdc141 Ahdc1 Adra2a Satb1 Dppa2 Creb5 Zbtb7b Sox10 Ptges Hrob Tab2 Map3k9 Chd5 Atp11b
Slc6a12 Igtp Gjd3 Ccdc183 Slc22a16 Rspo3 Mecom Dnajb2 Spc24 Npr3 Map2k2 Cox7a1 Spmip6 Mb21d2 Arl5a Med13l Tnxb Ddn Nr2f1 Gm3488 Dipk2a Tro H3c15 H3c14 Rfx3
Nr3c2 Wdr59 Btg3 Ttll8 Sema5a Rap2c Cxadr Ccnq Ccnd1 Ccdc92b Aoc3 Acsl6 Pigc Muc1 Hopx 4930558K02Rik Sncaip Sh3bp2 Wdr72 Pmm1 Olfm2 Asxl3 Rbp4 Galnt16 Ccni
Arrdc3 2010109A12Rik Zbtb18 Henmt1 Aqp3 Sik3 Pafah1b2 Ndrg4 Stx1b Ctbp1 Phkg2 Anapc10 Abce1 Tmcc1 Oasl1 Alx1 Znrf1 Asmt Ifi44l

Factor: Ehf (ets homologous factor)
